extrinsic component of external side of plasma membrane
Homo sapiens, Gene Ontology annotations

The component of a plasma membrane consisting of gene products and protein complexes that are loosely bound to its external surface, but not integrated into the hydrophobic region.

Identifier: GO:0031232
Synonyms: extrinsic to external leaflet of plasma membrane
Parent terms: is a extrinsic component of plasma membrane; part of external side of plasma membrane
Aspect: cellular component
Evidence codes: IC inferred by curator; NAS non-traceable author statement

Genes annotated directly (2):
- CUBN (cubilin): located in, NAS PMID:11994745
- PCSK9 (proprotein convertase subtilisin/kexin type 9): located in, IC PMID:17328821

Complexes and other annotated entities (10):
- MBL2-MASP2 lectin-protease complex: located in, NAS PMID:22966085
- FCN2-MASP2 lectin-protease complex: located in, NAS PMID:10679061
- CL-LK-MASP1 lectin-protease complex: located in, NAS PMID:25912189
- FCN3-MASP2 lectin-protease complex: located in, NAS PMID:11907111
- FCN1-MASP2 lectin-protease complex: located in, NAS PMID:16116205
- FCN3-MASP1 lectin-protease complex: located in, NAS PMID:11907111
- CL-LK-MASP2 lectin-protease complex: located in, NAS PMID:25912189
- FCN2-MASP1 lectin-protease complex: located in, NAS PMID:10679061
- MBL2-MASP1 lectin-protease complex: located in, NAS PMID:22966085
- FCN1-MASP1 lectin-protease complex: located in, NAS PMID:16116205
